Organism: Homo sapiens
Source: Human Reference Atlas ASCT+B tables
Organ: allen brain
References: Siletti, Kimberly et al. 2022. "Transcriptomic diversity of cell types across the adult human brain." bioRxiv. https://doi.org/10.1101/2022.10.12.511898; https://doi.org/10.1101/2022.10.12.511898

Gene markers (2):
SLC5A5, RP11-354K4.2

Cell type: Fbl_30, allen brain
Located in: brain
